Set: regulation of heart induction by regulation of canonical wnt signaling pathway
Species: Homo sapiens
Database: Harmonizome dataset GO Biological Process Annotations
Description: Any process that modulates the rate, frequency or extent of canonical Wnt signaling pathway that regulates heart induction. Canonical Wnt signaling pathway involved in heart induction is the series of molecular signals initiated by binding of Wnt protein to a frizzled family receptor on the surface of the target cell, followed by relaying of the signal via beta-catenin, and ending with a change in transcription of target genes. (Gene Ontology, GO_0090081)
Link: http://amigo.geneontology.org/amigo/term/GO:0090081
Set type: biological process
Association: gene-biological process associations from curated gene annotations
Measurement: association by literature curation

Genes (2):
DKK1, MESP1
